# GOBP_PROTEIN_LOCALIZATION_TO_CELL_PERIPHERY

Organism: Homo sapiens
Source: MSigDB 2026.2.Hs, GO biological process

protein localization to cell periphery

Members (342):
GOLPH3, NPTX1, CRB3, TTC7A, TRARG1, PRKG2, GOLPH3L, ZDHHC8, AP4M1, GRIP1, PIK3R1, MIR223, RAB11FIP2, PRKCH, SNAP23, CAMK2G, ACTB, SPTBN4, SAPCD2, HYCC1, FYB1, EPB41L2, STAC, WDR24, C2CD5,
EFR3B, MAP7, LRP6, ITGA3, SQSTM1, KIF5B, RAP1A, OLFM1, ABCA2, CNST, TREM2, EPHA3, CDK5, TNF, NSG1, LRRC15, FCHO2, RILPL1, ROCK2, PACS1, SFN, BCL2L1, EPHB2, WDR72, PPP2R5A,
RAPSN, RAB26, NHERF4, AR, LZTFL1, EHD2, RILPL2, AP3B1, VTI1B, RAMP1, DAG1, ERBB2, VAMP4, PDPK1, ANXA13, LYPLAL1, EIF4G1, PIAS1, PKDCC, RAB13, STAC2, RAB11FIP3, ARFRP1, IFT27, SCRIB,
CAV3, ATP2C1, IQSEC2, CACNB2, SMURF1, GGA2, EZR, CLTC, GNAI1, VAMP5, TMEM59, ARL13B, EPHA2, TRIP11, CAMK2B, LGALS13, SYS1, EHD4, MYO5A, HRAS, VAMP2, STX4, HSP90B1, GHSR, PTCH1,
GRIP2, SLMAP, SESN2, TMBIM1, CLN3, ZDHHC23, ADAM10, TSPAN14, ARHGEF16, PRKCI, TMED2, AKAP5, RANGRF, AKT1, EGFR, PPIL2, SIRT6, MACF1, NUMB, MYADM, PHAF1, RAB31, TSPAN33, KRT18, ARL13A,
GBP1, SCN3B, DUOXA1, LYPLA1, PLEKHF1, NHERF1, RAB38, LGI1, PALM, BBIP1, SORL1, PKP2, RHOG, PIP5K1A, LDLRAP1, KCNIP3, KAT2A, ILK, KCNB1, PRKAA1, CAMK2D, ZDHHC4, ERBB4, AMN, ZDHHC5,
OPTN, MYO1F, DSG1, MMP14, WDR59, ACTN2, ATP6AP1, ZDHHC22, MESD, DLG4, KCNB2, PPP1R9B, FYB2, EFR3A, SCP2, NKD2, WNT3A, C1QL2, PRKCE, TSPAN18, CLIP3, HYCC2, DENND4C, STAC3, CACNG7,
EXOC4, MRAP, LRP1, APPL1, GIT1, MAP2K1, PRKCZ, RAB29, GABARAP, CDH1, RAMP2, TMEM108, SORBS1, TRAF6, ITGB1, ARL3, RAB7A, BBS2, PPFIA1, GAS6, NRXN1, EHD3, RAB8A, GOLGA4, PDZK1,
ZDHHC2, CCDC88A, P2RY1, SPTBN1, NHERF2, RAB34, EXOC7, PICALM, EFCAB7, WNK1, GAK, TSPAN15, BLOC1S6, PIGW, DLG1, INS, TTC7B, PGRMC1, RSC1A1, IFNG, DLG2, ALDH7A1, PRKACA, KIF13A, IFT20,
CACNG3, JUP, EHD1, DPP10, PACS2, ZDHHC3, RACK1, NETO1, CNIH3, MRAP2, ABCA12, SNCA, ATP1B1, CPLX1, ANK3, ANK1, WNK4, ABI3, ACSL3, SACM1L, ARRB1, TESC, BBS1, AGR2, GPSM2,
RHOQ, ROCK1, ATP2B4, PTPN9, GPER1, GPR179, TGFB1, PREPL, DUOXA2, C1QL3, RAB10, ZFYVE27, PDZK1P1, TSPAN5, EMP2, MEST, STXBP1, RDX, FGF13, ARF6, LRRC7, ITGB1BP1, OGT, FLOT2, PACSIN1,
CAMK2A, NUMA1, WNK3, PRAM1, TMEM88, ATP1B3, PLS1, RAB11A, GGA3, NSF, VAMP7, CACNB3, RABEP1, FLOT1, GPC4, BSG, TMEM150A, PRNP, GPR158, WDR19, GOLGA7, GGA1, BAG4, PLK1, EPB41L3,
FLNA, PKP3, GPC6, RAMP3, ANK2, STX3, CACNG2, PRPH2, VPS35, DAB2, EPB41, EXOC5, PALS1, PID1, LHFPL4, GRK2, BLZF1, LGALS3, VPS4A, AP2M1, PKP1, CAV1, KCNIP4, VPS26B, VIL1,
CD81, TNFRSF1A, INPP5K, NETO2, S100A10, DPP6, CNPY4, F11R, NEGR1, GRIPAP1, CSK, IKBKB, GPHN, VWC2, ZDHHC7, ARHGAP44, CIB1

Exact source: GO:1990778
